Organism: Homo sapiens
Source: GenCC gene-disease validity submissions

Genes (1):
- SLC39A7 (solute carrier family 39 member 7): strong (autosomal recessive, Labcorp Genetics (formerly Invitae)) PMID:10546875 PMID:30718914; strong (autosomal recessive, PanelApp Australia) PMID:30718914; supportive (autosomal recessive, Orphanet) PMID:30718914

Disease: agammaglobulinemia 9, autosomal recessive
Identifier: MONDO:0030519
